# familial isolated hypoparathyroidism 2

Organism: Xenopus tropicalis
Source: Alliance of Genome Resources disease annotations
Evidence codes: IEA electronic annotation

A familial isolated hypoparathyroidism that has material basis in homozygous mutation in the glial cells missing transcription factor-2 GCM2 gene on chromosome 6p24. Some patients have been reported with heterozygous mutations in the GCM2 gene.

Associated genes (1):
- gcm2 (glial cells missing homolog 2): implicated via orthology, IEA based on GCM2 (Hsa)

Identifier: DOID:0061151
Synonyms: FIH2
Parent terms: is a autosomal dominant disease; is a autosomal recessive disease; is a familial isolated hypoparathyroidism
